Organism: Homo sapiens
Source: miEAA, miRWalk GO mature

microRNAs (25):
hsa-let-7a-5p, hsa-let-7b-5p, hsa-miR-1-3p, hsa-miR-103a-3p, hsa-miR-10a-5p, hsa-miR-124-3p, hsa-miR-1260b, hsa-miR-128-3p, hsa-miR-133a-3p, hsa-miR-133b, hsa-miR-146a-5p, hsa-miR-149-5p, hsa-miR-155-5p, hsa-miR-16-5p, hsa-miR-185-5p, hsa-miR-197-3p, hsa-miR-21-5p, hsa-miR-27a-3p, hsa-miR-301b-3p, hsa-miR-30a-5p, hsa-miR-335-5p, hsa-miR-423-3p, hsa-miR-488-5p, hsa-miR-542-5p, hsa-miR-7-5p

microRNA set: GO0060571 morphogenesis of an epithelial fold
